Organism: Homo sapiens
Source: Harmonizome dataset PFOCR Pathway Figure Associations 2023
Set type: pathway

Genes (8):
FADD, BID, MALT1, CD28, BCL10, NRAS, FAS, PDK1

Gene list: PMC2671802__F1
ALPS and CEDS illustrate signaling pathways for lymphocyte apoptosis and activation (Pathway Figure Optical Character Recognition, )
Study: PMC2671802
Link: https://pfocr.wikipathways.org/figures/PMC2671802__F1.html
